uterus morphogenesis
Homo sapiens, miEAA, miRPathDB GO Biological process mature

microRNAs (1):
- hsa-miR-664a-3p
